GO term: UDP-xylosyltransferase activity
Species: Homo sapiens
Database: Gene Ontology annotations
Description: Catalysis of the transfer of a xylosyl group from UDP-xylose to an acceptor molecule.
Identifier: GO:0035252
Parent terms: is a UDP-glycosyltransferase activity; is a xylosyltransferase activity
Child terms with annotated genes: protein xylosyltransferase activity (2); ribitol beta-1,4-xylosyltransferase activity (1); xylosyl alpha-1,3-xylosyltransferase activity (1); EGF-domain serine xylosyltransferase activity (3); UDP-D-xylose:beta-D-glucoside alpha-1,3-D-xylosyltransferase activity (2)
Aspect: molecular function
Evidence codes: IBA biological aspect of ancestor; IDA direct assay; IEA electronic annotation; IMP mutant phenotype; TAS traceable author statement

Genes annotated directly (9):
- GXYLT1 (glucoside xylosyltransferase 1): enables, IDA PMID:19940119; IBA; IEA
- GXYLT2 (glucoside xylosyltransferase 2): enables, IDA PMID:19940119; IBA; IEA
- LARGE1 (LARGE xylosyl- and glucuronyltransferase 1): enables, TAS; IEA
- LARGE2 (LARGE xylosyl- and glucuronyltransferase 2): enables, TAS; IEA
- POGLUT1 (protein O-glucosyltransferase 1): enables, IMP PMID:27807076; IBA; IEA
- POGLUT2 (protein O-glucosyltransferase 2): enables, IDA PMID:30127001
- POGLUT3 (protein O-glucosyltransferase 3): enables, IDA PMID:30127001
- UGT3A2 (UDP glycosyltransferase family 3 member A2): enables, IDA PMID:21088224
- XXYLT1 (xyloside xylosyltransferase 1): enables, IDA PMID:8982869; IEA

Further genes annotated to more specific terms (3):
XYLT1, XYLT2, RXYLT1
